# UUGGAUU

Organism: Homo sapiens
Source: miEAA, miRBase Seed family mature

microRNAs (1):
- hsa-miR-5004-3p
